microRNA set: CBX6
Species: Homo sapiens
Database: miEAA, TransmiR Transcription factors precursor

microRNAs (1):
hsa-mir-4485
